PMC6698587 F1
Homo sapiens, Enrichr library PFOCR Pathways 2023

Study: PMC6698587
Set type: genes read from a pathway figure of a published paper
Resource: https://pfocr.wikipathways.org/

Genes (12):
AGO2, BCL2, CDH1, CREB1, FGFR1, FSCN1, HMGB1, MMP7, RAB22A, SOX4, ZEB1, ZEB2
